# EIN3 (AT3G20770)

Organism: Arabidopsis thaliana
Source: AGRIS AtRegNet

DAP-seq targets, PMID 27203113 (1116):
AT4G04560, AT5G12323, AT5G51890, AT1G80831, AOX1D, UCNL, AT2G03250, AT4G39160, AT1G43886, AT3G18940, CCP2, AT4G14905, AT4G25680, AT2G17280, AT5G52280, AT5G59190, LCR4, AT1G08735, RKD2, AT2G05133, GSTU21, AT5G29060, GATL10, AT1G44191, BAS1,
AT2G19180, MSRB5, AT1G20390, AT4G08460, AT3G28940, AT4G30970, ATK5, SDP6, ABCG38, AT2G38430, AT5G35603, GRF3, AT3G24670, AT1G14940, RBL15, AT1G40085, CPK22, AT3G20640, AT2G30660, ORC1A, AT1G61880, CDR1, AT4G03827, ABCC13, AT3G26872,
NHL2, AT1G48230, AT2G05635, ATU2AF65A, AT1G74240, LAS, AT3G49960, ABCB15, AT5G48860, AT5G44400, AT4G37235, AT1G64610, AT5G07850, AT5G38350, AT1G80140, AT1G78810, LCR60, AT1G50020, AT3G49710, PID2, AT1G19000, AT3G29612, NAC088, AT5G33303, PRA1.G2,
MIR166a, MYB0, AT2G27930, CYCP4;3, AT2G13180, AT3G61770, AT3G31980, AT2G07380, AT5G03750, AT2G15810, SD1-29, AT2G45340, AT4G01210, AT5G30628, AT1G14180, FLS2, CPD, AT4G37500, AT3G28157, AT5G48595, AT1G73470, AT3G55580, SCAMP2, AT2G35050, AT5G39390,
TSA1, AT3G30590, AT4G27510, AT1G10770, AT1G60750, AT2G16670, AT4G29260, ADS1, DFL1, AT3G33058, AT3G42280, BGLU43, ARL, NPH4, AT4G33960, AT5G33253, AT2G28690, AT5G38340, MYB47, AT5G37175, LPAT3, PP2C5, AT3G14120, AT4G06700, ORC5,
AT4G27450, AT3G43590, ERS1, AT1G04210, AT1G79160, ACR8, RLM3, PHT1;1, AT5G02230, MIR395d, AT1G05740, SWEET7, AT3G48195, AT3G05160, RHC1A, AT5G43175, DEG6, NAP1;3, GT-1, AT2G26680, HB-1, TAO1, GolS1, PDF1A, AT3G26350,
AT1G13930, AT1G27213, AT2G30220, AT1G06020, AT2G09795, AT3G06590, PRH75, AT3G19184, AT1G49938, AT3G30330, TPPB, AT4G29630, UNE2, AT2G41225, HD2C, AT4G06740, KIN11, AT2G33360, AT2G28990, HEI10, BIG, AT5G49750, AT3G57400, AT5G05370, AT1G36060,
AT3G17380, HIPP25, AGL12, MVD1, LHT2, AT3G28155, MUG1, SHP1, PIT1, AT1G60095, AT5G60150, AT5G20180, AT3G13030, LAZ5, TKPR2, AT1G69660, AT4G04520, AILP1, AT5G46610, EMB2756, AT2G35345, ETR2, AT1G66475, EIF2, AT4G03437,
ARF1, UBC35, AT5G35526, AT2G36090, PRS3, UPB1, AT2G19200, RIK, RBX1, EGL3, AT1G62460, DFL2, AT4G05584, sks5, AT2G17580, ARLA1C, AT5G48570, AT3G20260, MS3, AT1G24320, VSR4, AT4G12915, AT3G61690, AT4G30090, AT5G55670,
AT4G23720, AT1G25320, OMT1, BETAG4, PAM68, AT3G19100, AT1G22870, GPAT3, AT5G17760, AT4G10880, AT5G57760, AT2G03390, AT1G15450, AT5G46490, GC6, SDG21, AT2G14020, AT4G22370, AT4G23510, AT4G23110, IAA7, AT5G51090, AT1G21050, AT3G13432, LBD20,
AT5G47380, AT2G47550, AT1G37030, AT4G05502, AT2G36950, AT3G11390, AT4G07340, AT2G01020, ARSK1, AT4G29710, FTRA1, AT1G17960, IGMT4, AT1G24220, NAM, RSH3, AT3G02790, PDK, KAC2, AT4G03292, AT3G15140, PGAZAT, AT5G03100, AT1G09520, AT5G36100,
AT1G34520, MAPKKK6, AT4G24610, GRP14, AT2G34340, AT1G59740, AT3G27825, SLAH3, AT3G42233, IPT5, AT3G48344, AT1G79120, AT5G07572, TRN2, AT2G32487, AT3G05152, EIN2, AT5G41440, CHLM, VOZ1, AT5G34870, AT3G09250, AT5G48980, AT3G11850, SERPIN1,
AT3G42646, AT2G07070, AT5G64550, AT5G38275, AT4G15700, NPSN11, STR18, ERD6, AT2G15640, AT5G45905, AT4G16610, AT4G20080, AT5G10190, AT3G58230, AT1G74640, TTL1, WOX11, AT3G29595, AT4G07932, AT2G06830, CCR3, CNGC17, AT1G42260, AT2G17930, AT5G13917,
FATB, GRV2, ACR4, AT4G14930, AT1G64450, AT1G43280, AT3G30160, sks3, AT3G15700, GCT, AT5G47020, AT1G11930, AT3G54440, AT4G18680, AT3G24190, AT3G53820, SPL14, AT2G11400, AT1G22403, AT5G14430, ERS2, SHN1, AT4G04407, ATAF2, AT4G17420,
AT4G12150, AT2G13140, AT1G53290, SULTR1;2, TSL, IDD4, BRG1, AT1G22560, MAKR2, AT4G07470, AT1G54200, AT3G28540, MS2, AT5G59990, AT2G19060, DIN2, Rap2.6L, NAC047, AT1G53690, AT5G37795, AT2G35215, AT1G22540, AT1G09890, AT5G27882, AT3G11964,
AT3G60560, PAC1, LSU3, MEE69, REM22, AT5G38700, AT5G12890, OBF5, AT2G42320, AT1G44940, TAS3b, IAA2, PYD4, TUF, AT3G56310, GLR1.1, ATR, AT1G35570, AT4G15056, AT5G24040, AGO6, AT1G71690, AT1G19740, AT1G12030, AT4G04150,
NVL, AT1G21520, EXO70E1, AT1G70720, FEY, CHR42, RLP46, ZIP3, CYP83A1, SAE1A, AT3G59680, AT1G33000, AT5G63087, AT1G03760, AT5G38230, AT2G38500, AT1G75070, PRA1.H, SAP7, AT1G43845, AT5G13780, NBR1, UDG4, NAC3, AT1G44941,
ALA1, BMY3, cpHsc70-1, AT1G26916, AT2G25482, AT5G24710, AT5G11400, MYB77, AT3G42181, SHM7, AT1G51175, AT5G35602, BRC1, STP4, AT4G37553, AT4G02715, AT3G60790, B160, AT3G29633, AUF1, AT5G12270, smB, OFP16, AT4G01000, AT4G03100,
AT5G38037, POLGAMMA1, AT1G45160, AT5G46200, AT3G42791, WNK3, AT5G23700, AGP5, AT1G07476, AT4G20430, AT3G28830, AT1G67580, AT1G58037, AT1G32910, XTH11, AT3G61950, AT2G20870, ABCB13, NIMIN-3, AT2G06070, AT5G37445, AT1G65541, AT1G32190, AT5G60700, SNI1,
AT5G38400, AT1G62420, OS9, RD21A, AT5G44580, AT3G19520, AT3G05540, SULTR1;3, CYP704B1, CYP78A7, CRK21, AT1G34405, AT2G01023, AT1G33607, AT5G12340, CUL2, SNL3, AT5G10370, IQD12, FZR2, AT5G52990, AT5G64552, ABCI13, AT1G32680, AT3G59890,
GPAT6, MYB4, CEP3, MIR778, AT1G62370, AT4G30350, AT1G68350, AT1G42595, AT1G17400, ECI1, DGL1, AT5G49950, AT5G18470, AT4G06565, AT5G42490, AT2G05084, AT1G50110, AT5G12910, AT5G62950, AT4G26220, AT1G64870, SR45, AT4G13450, A/N-InvB, RD20,
FRO8, AT3G03510, AT2G35260, AT3G56200, AT4G29610, ATMPK13, AT4G09580, MPL1, AT1G70780, AT4G07790, AT5G51670, PEPR2, AT4G30470, SCL3, AT2G45530, AT4G09920, ML5, RPS15, BCAT-1, AT1G53633, PP2-A1, UBQ4, COBL7, ENODL18, AT3G61680,
SLAH1, AT3G21210, AT2G44070, MYB70, AT2G15830, ABCC2, FHY1, AT1G04480, AT1G55880, AT2G27830, AT2G34210, CAM8, AT1G47380, AT1G63040, AT1G27470, AT1G05925, HB21, LEC1, GLR2.4, AT2G24970, AT5G31821, ARF11, FLA11, GGPS2, ATRER1C1,
AT5G24130, CYP718, AT3G45285, AT5G16110, AT2G04135, MES15, AT3G46840, AT3G04150, SAUR9, AT2G46192, AT4G06750, NPH3, LBD25, AT5G28644, SPL2, AT5G36903, PUB23, AT5G15070, AT3G01472, AT5G50120, AT1G60580, AT4G16146, AT1G20060, AT1G50440, AT1G47265,
AT3G21000, AT5G40800, PK1B, IPK2a, LSU1, AGP14, p24delta5, AT4G02660, HB1, FAH1, ATCSLC08, AT1G43320, ALDH11A3, AT2G34950, AT3G30145, AAE17, AT2G12935, PUB25, sks10, AT5G64190, AT2G05510, AT5G50805, ERF14, ATAUX2-11, AT5G51840,
MOD1, VPS11, P1R3, AT2G39130, ASN1, RLP37, KCS4, AT4G08076, AT2G41590, AT1G06070, AT2G28280, KCS2, AT1G68330, AT2G04740, AT1G75490, SBP1, MLO1, AT2G12720, AT3G54250, AT5G24350, AT5G37570, AT2G39690, UBC29, AT1G49570, PSKR1,
QWRF8, AT5G20370, AT1G54550, AT3G61260, AT1G14330, FAB1A, AT1G69990, AT4G39670, AT1G32763, OHP2, AT1G67120, CBL5, TPR9, AT1G24148, AT1G31960, AT2G34185, AT3G27965, SLK2, AT1G31900, BIN2, CPR5, CSY2, AT4G14260, AT3G26050, AT1G21590,
GLP7, PRHA, AT3G47230, UGP2, AT1G36130, FLA5, WES1, SAUR15, AT1G30080, CBL6, TBL13, AT1G65920, TBL5, AT3G23645, CYCP3;2, AT3G05400, AT3G20460, ATRPAC42, AT1G31355, NF-YA3, AT2G18680, EDS1, AT1G13640, AT4G09432, AT4G23040,
RANGAP2, AT5G45000, AT4G06526, OLEO2, WRKY69, AT1G27100, AT3G50380, NF-YA8, AT3G42590, AT3G56720, IAA29, PAM1, AT4G01650, AT4G16140, AT4G13885, UBC17, AT5G19890, ABR1, AT4G03090, AT2G32850, EXPA19, AT5G01210, OCT6, AT5G16740, AT4G23635,
WIH2, AT5G26720, AT2G14690, ANAC026, AT5G27800, AT5G65570, AT2G32170, AT1G65560, AOC2, AT5G18780, AT4G34272, GSTU1, SEP2, AT4G10845, EGY2, AT3G22421, AT3G33077, AT5G35730, GRP5, RECA1, ERF2, AT5G61570, AT3G21300, AT1G76405, AT5G27345,
NAC019, AT3G03670, AT3G41761, AT3G42410, ACHT5, ARA12, ZYP1b, AT1G13000, AT5G46090, AT2G30430, AT1G10385, AT1G79870, AT3G42190, CPL4, AT3G44610, CPK2, AT5G49690, GDPD3, UBP18, LSU4, PTR5, CYP94B1, HB16, ARGOS, MAX2,
AT5G64460, AT2G42490, AT1G70782, AT2G35820, AT2G10020, AT1G77145, MAPKKK14, AT4G18450, LLG2, AT3G22520, EMB1135, AT3G11773, AT2G12160, EBF2, ARI5, AT4G06742, AT3G27270, DEG2, LHT1, AT1G49940, AT3G07230, AT4G10320, AT3G48346, AT3G47610, AT5G38750,
AT3G25600, TCP5, Cand7, LSU2, AT4G07812, AT3G55672, AT1G35333, CYP707A1, HSFB2A, AT4G27700, ROPGEF3, AT4G06646, AT3G49160, GID1C, AT5G57567, AT5G51800, STY46, GA20OX3, AT1G30260, HIT1, RK2, AT3G29820, AT2G20298, WRKY53, AT2G39360,
AT1G18960, MIR863, AT3G24100, STP14, AT4G04480, AT3G55665, LIS, EBF1, CYCB3;1, AT1G39511, UBQ12, AT5G54720, AT4G22050, AT1G58590, AT1G24050, FUT4, CNGC6, CSP41A, AT5G58790, AT5G37980, CYP71B14, ARF20, AT1G11710, GSTT2, AT2G04235,
CHX6B, AT4G39380, AT3G59430, HUB1, MAKR6, AT1G75670, AT1G52210, AT1G61550, AT2G21480, AT2G21830, AT1G43766, BRG3, BFT, NPY4, APR1, AT5G35475, AT1G68185, LCR16, PA2, AT5G04460, MYB107, AT1G74458, AT1G39513, AT5G37250, AT2G27060,
CYP710A1, SUVR2, AT1G20750, AT3G11690, AT2G32179, BRS1, UCL1, MSH1, AT2G17442, MIR399b, TGA9, AT2G07880, AT1G13310, AT5G01734, DPL1, BRH1, AT5G08520, AT1G04320, CPSF30, AT2G37730, AT5G28465, AT1G07440, AT3G13898, AT1G48650, AT1G39270,
AT1G30470, AT4G08345, AT2G25312, CYC3B, NAC080, AT5G12220, RALFL18, SWEET11, RR5, FYPP1, AT1G23880, AT1G55205, ABCG8, AT4G15545, GH9B15, AT2G32560, DRT100, PBS2, AT1G60690, AT3G14380, AT5G26990, AT4G39610, LZF1, AT3G48030, AT1G14160,
MYB73, AT2G38260, MYB112, AT5G09840, AT1G07280, iPGAM1, AT3G09975, bHLH093, AT1G31485, AT1G77670, AT3G63006, TEM1, GRXC2, AT2G10050, AT4G17790, AT3G30746, AT1G49800, AT1G68660, ABCC1, AT1G64561, MIR319b, HB24, FUT5, AGP12, SWEET6,
EMB1030, AT3G45275, AT1G45230, AT3G06170, AT5G40600, AT1G24160, AT4G34770, AIG2, CAF1a, AT2G03350, AT4G34103, AT1G62660, RTFL18, AT5G22794, AT4G06479, AT1G17310, CLT3, AT1G22180, AT4G35270, AT4G03728, AT5G37130, EFE, ABCC4, AT5G35400, AT1G32810,
AT5G24760, AT3G02242, AT4G13615, ORA59, UAP56b, AS2, XXT4, AT5G47700, MIS12, AT4G15755, CRA1, AT5G39970, AT3G59650, AT2G36916, AGL77, MBD9, AT3G30708, AT5G44255, RMA1, AT5G40460, SSL4, AT3G01820, AT4G22560, AT3G15359, AT4G08380,
AT3G61820, AT2G30630, CcdA, AT5G01260, AT3G57950, AT3G26147, AT2G46200, AT5G13500, ATK4, AT5G47430, MYB9, AT1G62240, LRL1, AT1G51130, AT3G18700, AT1G57710, GGR, AT3G60580, AT5G02760, AT1G54950, AT3G60670, AT1G05140, CKL6, AT5G27340, AT3G13830,
NCED2, AT1G32700, AT5G06380, AT1G28190, DG1, RLP13, BGLU47, AT5G43066, AT3G45770, SIEL, AT1G32360, UBC20, AT4G37850, NRT1.8, AT3G23310, WPP3, APR3, RR19, FUT11, EMB976, CYSC1, LOX5, AT3G59040, YSL7, AT5G38870,
NAC100, AT2G11370, AT1G16310, AT3G13760, XTH31, AT5G28145, ABCG35, ERF1, RALF1, AT2G43470, AT5G17830, AT4G16810, AT3G30187, AT4G13860, AT1G24530, AT2G13463, AT3G57030, RAV2, AT5G38565, AT2G37070, RTFL2, AT4G03530, AT1G26208, PDE329, DMS3,
PFT1, UNE10, AT3G17845, APRL7, AT5G22310, PRR2, AT5G26220, AT2G27310, AT4G27290, AT1G60070, AT5G50335, AT1G06700, RALFL24, SCAR4, RSL4, PAP20, scpl25, AT3G58430, AT1G37120, CRF1, AT5G15280, TET11, AT5G25320, AT2G24370, ACC2,
AT3G60520, AtHB23, AT1G19480, ESE3, AT1G26930, SULA, AT5G21060, AT3G22080, ARR3, AT3G55677, M10, PDIL2-2, AT5G48550, AT4G02530, HTA12, AT4G06525
